Relations of Homo sapiens SLX4 in MSigDB transcription factor motif sets, through Pathway Commons

SLX4 has its expression controlled by ELF2; TCF3.